Organism: Caenorhabditis elegans
Source: WormEnrichr library GO Biological Process AutoRIF Predicted zscore
Set type: genes predicted for the term from their co-expression with genes already linked to it

Genes (200):
aat-5, abts-3, acy-2, aex-3, aexr-3, amt-3, apt-9, arcp-1, arrd-17, arrd-6, atln-2, bug-1, C03H5.6, C26D10.6, cab-1, cah-6, cal-4, camt-1, cdka-1, cest-19, cha-1, cho-1, ckr-2, clh-2, clip-1,
cmk-1, cpna-5, daf-37, daf-5, dgk-1, dgk-3, dgk-5, DH11.5, dmsr-1, dmsr-8, dop-1, dop-2, dop-5, drn-1, dyn-1, eat-4, egl-2, egl-21, egl-8, exp-2, F10E7.9, F19C6.3, F20D6.8, F21D12.3, F28E10.1,
F32B5.7, F54C9.7, F54G2.1, F58H1.7, flp-1, flp-15, flp-18, flp-19, flp-7, flp-9, frm-8, gar-1, gar-2, gbb-1, gbb-2, glb-24, glb-25, glc-3, gnrr-4, gpa-3, gpa-7, gpcp-1, H01G02.3, H10E21.5, hda-4,
hif-1, ida-1, ilcr-1, jip-1, jnk-1, K02F2.5, K05F1.6, K09E9.4, kcc-2, kcnl-1, kcnl-2, kcnl-3, kin-1, kin-2, klp-4, kvs-3, lec-3, lev-10, lgc-39, lgc-56, lim-9, lin-14, lite-1, M03C11.1, madd-4,
marc-5, mec-1, mfsd-6, mgl-2, mgl-3, mpz-1, nca-2, ncx-4, nep-11, nep-21, nep-26, nfki-1, nhr-1, nhr-88, nlp-1, nlp-13, nlp-14, nlp-18, nlp-8, nlp-99, npr-16, npr-18, npr-2, npr-7, nrsn-1,
nrx-1, nssp-70, nssp-80, olrn-1, pde-1, pde-3, pde-4, pdf-1, pdf-2, pdfr-1, pghm-1, pitp-1, plc-1, pll-1, prhg-1, ptl-1, qui-1, R02F11.2, rab-3, rbf-1, rga-6, rgs-6, rimb-1, rpy-1, saeg-1,
sbt-1, scd-2, seb-3, shl-1, sipa-1, slo-2, snt-3, snt-4, sol-1, srsy-2, ssr-2, sue-1, sul-2, syd-1, T07F12.4, T12A7.2, T28D6.5, tag-180, tax-6, tbc-8, tom-1, tpa-1, trk-1, trp-2, twk-17,
tyra-3, unc-1, unc-10, unc-103, unc-104, unc-13, unc-14, unc-18, unc-2, unc-36, unc-41, unc-43, unc-58, unc-7, unc-73, unc-77, unc-79, unc-80, unc-9, VM106R.1, W05H12.1, xbx-5, Y54G2A.26, ZC581.9, zig-5

Gene list: regulation of peptide secretion (GO:0002791)
